abnormal male meiosis
Mus musculus, Mouse Genome Informatics, Mammalian Phenotype annotations of single-gene genotypes

anomaly in the process of nuclear division that results in sperm with one half the normal chromosome number of the original cell

Identifier: MP:0005169
Parent terms: is a abnormal spermatogenesis; is a abnormal meiosis
Child terms with annotated genes: arrest of male meiosis (149); abnormal X-Y chromosome synapsis during male meiosis (13); abnormal X-Y chromosome synaptonemal complex assembly during male meiosis (1)

Genes whose perturbation gives this phenotype (94):
- Cntd1 (cyclin N-terminal domain containing 1): Cntd1<tm1e.1(KOMP)Wtsi>/Cntd1<tm1e.1(KOMP)Wtsi> PMID:24891606
- Ehd1 (EH-domain containing 1): Ehd1<tm1.2Haba>/Ehd1<tm1.2Haba> PMID:20359371
- Msh5 (mutS homolog 5): Msh5<tm1Rak>/Msh5<tm1Rak> PMID:10809667
- Tmprss12 (transmembrane (C-terminal) protease, serine 12): Tmprss12<em1Huizh>/Tmprss12<em1Huizh> PMID:35547804
- Ndrg3 (N-myc downstream regulated gene 3): Ndrg3<em1Qshi>/Ndrg3<+> PMID:28290521
- Kctd19 (potassium channel tetramerisation domain containing 19): Kctd19<em1Osb>/Kctd19<em1Osb> PMID:33961623; Kctd19<em1Fcw>/Kctd19<em1Fcw> PMID:35341968
- Mir202 (microRNA 202): Mir202<em1Hncs>/Mir202<em1Hncs> PMID:35712867
- Mcph1 (microcephaly, primary autosomal recessive 1): Mcph1<tm1.2Kali>/Mcph1<tm1.2Kali> PMID:20107607
- Hsf2bp (heat shock transcription factor 2 binding protein): Hsf2bp<em1Roka>/Hsf2bp<em1Roka> PMID:31242413; Hsf2bp<em2Amp>/Hsf2bp<em2Amp> PMID:32845237
- Top3b (topoisomerase (DNA) III beta): Top3b<tm1Jcw>/Top3b<tm1Jcw> PMID:12591952
- Ctcfl (CCCTC-binding factor like): Ctcfl<tm1Vloc>/Ctcfl<tm1Vloc> PMID:20231363
- Katnb1 (katanin p80 (WD40-containing) subunit B 1): Katnb1<taily>/Katnb1<taily> PMID:22654669
- Cep63 (centrosomal protein 63): Cep63<Gt(EUCE0251h11)Hmgu>/Cep63<Gt(EUCE0251h11)Hmgu> PMID:26158450
- Asz1 (ankyrin repeat, SAM and basic leucine zipper domain containing 1): Asz1<tm1Zuk>/Asz1<tm1Zuk> PMID:19730684
- Rad21l (RAD21-like (S. pombe)): Rad21l<tm1Amp>/Rad21l<tm1Amp> PMID:21743440; Rad21l<tm1Amp>/Rad21l<tm1Amp> PMID:24413433; Rad21l<tm1Yow>/Rad21l<tm1Yow> PMID:24589552
- H3f4 (H3.4 histone, cluster member): H3f4<em1Osb>/H3f4<em1Osb> PMID:28099840
- Stra8 (stimulated by retinoic acid gene 8): Stra8<tm1.1Nbg>/Stra8<tm1.1Nbg> PMID:18799790; Stra8<em4Keish>/Stra8<em4Keish> PMID:32032549
- Hadh (hydroxyacyl-Coenzyme A dehydrogenase): Hadh<em1Jgao>/Hadh<em1Jgao> PMID:36398584
- Msh4 (mutS homolog 4): Msh4<tm1Wed>/Msh4<tm1Wed> PMID:10809667
- Mnd1 (meiotic nuclear divisions 1): Mnd1<Gt(RRS590)Byg>/Mnd1<Gt(RRS590)Byg> PMID:24304900
- Tex19.1 (testis expressed gene 19.1): Tex19.1<tm1Hjc>/Tex19.1<tm1Hjc> PMID:18802469
- Ewsr1 (Ewing sarcoma breakpoint region 1): Ewsr1<tm1Sblee>/Ewsr1<tm1Sblee> PMID:17415412
- Ago4 (argonaute RISC catalytic subunit 4): Ago4<tm1.1Peco>/Ago4<tm1.1Peco> PMID:22863743
- Ift56 (intraflagellar transport 56): Ift56<hop>/Ift56<hop> PMID:5088020
- Exo1 (exonuclease 1): Exo1<tm1Wed>/Exo1<tm1Wed> PMID:12629043; Exo1<tm2Wed>/Exo1<tm2Wed> PMID:23754438
- Terb1 (telomere repeat binding bouquet formation protein 1): Terb1<tm1a(KOMP)Mbp>/Terb1<tm1a(KOMP)Mbp> PMID:24413433
- Smc1b (structural maintenance of chromosomes 1B): Smc1b<tm1Jess>/Smc1b<tm1Jess> PMID:15146193
- Terc (telomerase RNA component): Terc<tm1Rdp>/Terc<tm1Rdp> PMID:15084742
- Ndc1 (NDC1 transmembrane nucleoporin): Ndc1<sks>/Ndc1<sks> PMID:3220432
- Hormad1 (HORMA domain containing 1): Hormad1<tm1Atot>/Hormad1<tm1Atot> PMID:21478856; Hormad1<tm1.2Atot>/Hormad1<tm1.2Atot> PMID:21478856; Hormad1<tm1Kura>/Hormad1<tm1Kura> PMID:22530760
- Ppp1cc (protein phosphatase 1 catalytic subunit gamma): Ppp1cc<tm1Var>/Ppp1cc<tm1Var> PMID:9882500
- Fus (fused in sarcoma): Fus<tm1(DDIT3)Dron>/Fus<tm1(DDIT3)Dron> PMID:10654943
- Mlh3 (mutL homolog 3): Mlh3<tm1Lpkn>/Mlh3<tm1Lpkn> PMID:12091911
- Adad2 (adenosine deaminase domain containing 2): Adad2<em1Shnk>/Adad2<em1Shnk> PMID:36930220; Adad2<em2Shnk>/Adad2<em2Shnk> PMID:36930220; Adad2<em1Osb>/Adad2<em1Osb> PMID:36698249
- Psmc3ip (proteasome (prosome, macropain) 26S subunit, ATPase 3, interacting protein): Psmc3ip<tm1Rdco>/Psmc3ip<tm1Rdco> PMID:23318132
- Syce3 (synaptonemal complex central element protein 3): Syce3<tm1Rben>/Syce3<tm1Rben> PMID:21637789
- Rnf212 (ring finger protein 212): Rnf212<tm1Nhtr>/Rnf212<tm1Nhtr> PMID:22761591
- Ankrd31 (ankyrin repeat domain 31): Ankrd31<em1Flor>/Ankrd31<em1Flor> PMID:34820371; Ankrd31<em2Flor>/Ankrd31<em2Flor> PMID:34820371; Ankrd31<em3Flor>/Ankrd31<em3Flor> PMID:34820371; 2 more
- Dmc1 (DNA meiotic recombinase 1): Dmc1<tm1Jcs>/Dmc1<tm1Jcs> PMID:23318132
- Sun1 (Sad1 and UNC84 domain containing 1): Sun1<tm1.1Ktj>/Sun1<tm1.1Ktj> PMID:19211677; Sun1<tm1.1Ktj>/Sun1<tm1.1Ktj> PMID:23318132; Sun1<tm1Mhan>/Sun1<tm1Mhan> PMID:24413433; 1 more
- In(2)19Rk: In(2)19Rk/+
- Tex12 (testis expressed 12): Tex12<tm1Hoog>/Tex12<tm1Hoog> PMID:18611960
- Stag3 (STAG3 cohesin complex component): Stag3<tm1e.1(KOMP)Wtsi>/Stag3<tm1e.1(KOMP)Wtsi> PMID:30853435
- Dmrt1 (doublesex and mab-3 related transcription factor 1): Dmrt1<tm1.1Zark>/Dmrt1<tm1.1Zark> PMID:11040213
- Mei1 (meiotic double-stranded break formation protein 1): Mei1<m1Jcs>/Mei1<m1Jcs> PMID:23318132
- Spdya (speedy/RINGO cell cycle regulator family, member A): Spdya<tm1.1Klad>/Spdya<tm1.1Klad> PMID:28031483
- Cdkn2d (cyclin dependent kinase inhibitor 2D): Cdkn2d<tm1Maro>/Cdkn2d<tm1Maro> PMID:11287627
- Wdr62 (WD repeat domain 62): Wdr62<tm3a(EUCOMM)Hmgu>/Wdr62<tm3a(EUCOMM)Hmgu> PMID:34059773
- Cep250 (centrosomal protein 250): Cep250<tm1b(EUCOMM)Wtsi>/Cep250<tm1b(EUCOMM)Wtsi> PMID:35599622
- Ppp2r1b (protein phosphatase 2, regulatory subunit A, beta): Ppp2r1b<tm1.2Yxy>/Ppp2r1b<tm1.2Yxy> PMID:33913576
- Zfp541 (zinc finger protein 541): Zfp541<em1Fcw>/Zfp541<em1Fcw> PMID:35341968
- Sycp1 (synaptonemal complex protein 1): Sycp1<tm1Aps>/Sycp1<tm1Aps> PMID:15937223; Sycp1<tm1Aps>/Sycp1<tm1Aps> PMID:22761591
- Rec8 (REC8 meiotic recombination protein): Rec8<mei8>/Rec8<mei8> PMID:15515002; Rec8<mei8>/Rec8<mei8> PMID:24413433; Rec8<tm1b(KOMP)Wtsi>/Rec8<tm1b(KOMP)Wtsi> PMID:30853435
- Cdk2 (cyclin dependent kinase 2): Cdk2<tm1Kald>/Cdk2<tm1Kald> PMID:14561402; Cdk2<tm1Kald>/Cdk2<tm1Kald> PMID:18787066
- In(1)12Rk: In(1)12Rk/+
- Hsf5 (heat shock transcription factor family member 5): Hsf5<em1Asla>/Hsf5<em1Asla> PMID:37206036
- Mrnip (MRN complex interacting protein): Mrnip<em1Nju>/Mrnip<em1Nju> PMID:33689881
- Rnf17 (ring finger protein 17): Rnf17<em1Shnk>/Rnf17<em1Shnk> PMID:36930220
- Dmrtb1 (DMRT-like family B with proline-rich C-terminal, 1): Dmrtb1<tm1.1Zark>/Dmrtb1<tm1.1Zark> PMID:25249458
- Spast (spastin): Spast<tm1a(KOMP)Wtsi>/Spast<tm1a(KOMP)Wtsi> PMID:36971361
- Egr4 (early growth response 4): Egr4<tm1Jmi>/Egr4<tm1Jmi> PMID:10529423
- Ccne2 (cyclin E2): Ccne2<tm1Pisc>/Ccne2<tm1Pisc> PMID:12941272
- Spo11 (SPO11 initiator of meiotic double stranded breaks): Spo11<tm1Rdco>/Spo11<tm1Rdco> PMID:23318132; Spo11<tm1Mjn>/Spo11<tm1Mjn> PMID:11106739; Spo11<tm1Nki>/Spo11<tm1Nki> PMID:21807948; 2 more
- 4930447C04Rik (RIKEN cDNA 4930447C04 gene): 4930447C04Rik<em1Amp>/4930447C04Rik<em1Amp> PMID:27796301
- Hormad2 (HORMA domain containing 2): Hormad2<tm1Atot>/Hormad2<tm1Atot> PMID:22549958; Hormad2<tm1.2Atot>/Hormad2<tm1.2Atot> PMID:22549958; Hormad2<tm1Kura>/Hormad2<tm1Kura> PMID:23039116
- Hspa2 (heat shock protein family A (Hsp70) member 2): Hspa2<tm1Dix>/Hspa2<tm1Dix> PMID:8622925
- Meiosin (meiosis initiator): Meiosin<em1Keish>/Meiosin<em1Keish> PMID:32032549
- Cyp26b1 (cytochrome P450, family 26, subfamily b, polypeptide 1): Cyp26b1<tm1Dcp>/Cyp26b1<tm1Dcp> PMID:25102060
- Ranbp9 (RAN binding protein 9): Ranbp9<Gt(RHA056)Byg>/Ranbp9<Gt(RHA056)Byg> PMID:21561988
- Tex11 (testis expressed gene 11): Tex11<tm1.1Jpt>/Y PMID:18369460
- Hsf2 (heat shock factor 2): Hsf2<tm1Mmr>/Hsf2<tm1Mmr> PMID:12032072
- Fbxo38 (F-box protein 38): Fbxo38<em1Crmk>/Fbxo38<em1Crmk> PMID:35769260
- Chtf18 (CTF18, chromosome transmission fidelity factor 18): Chtf18<tm1.1KhK>/Chtf18<tm1.1KhK> PMID:23133398
- Pms2 (PMS1 homolog2, mismatch repair system component): Pms2<tm1Lisk>/Pms2<tm1Lisk> PMID:7628019
- Tafazzin (tafazzin, phospholipid-lysophospholipid transacylase): Tafazzin<tm1Dost>/Y PMID:26114544
- Meikin (meiotic kinetochore factor): Meikin<tm1Yow>/Meikin<tm1Yow> PMID:25533956
- Fanca (Fanconi anemia, complementation group A): Fanca<tm1Wong>/Fanca<tm1Wong> PMID:12913077
- Rec114 (REC114 meiotic recombination protein): Rec114<tm1(KOMP)Wtsi>/Rec114<tm1(KOMP)Wtsi> PMID:30569039
- Btrc (beta-transducin repeat containing protein): Btrc<tm1Paga>/Btrc<tm1Paga> PMID:12791266
- Fancd2 (Fanconi anemia, complementation group D2): Fancd2<tm1Hou>/Fancd2<tm1Hou> PMID:12893777; Fancd2<Gt(OST57859)Lex>/Fancd2<Gt(OST57859)Lex> PMID:19217432
- Hsp90aa1 (heat shock protein 90, alpha (cytosolic), class A member 1): Hsp90aa1<Gt(XE444)Byg>/Hsp90aa1<Gt(XE444)Byg> PMID:21209834
- Mael (maelstrom spermatogenic transposon silencer): Mael<tm1Bort>/Mael<tm1Bort> PMID:18694567
- Nos2 (nitric oxide synthase 2, inducible): Nos2<tm1Lau>/Nos2<tm1Lau> PMID:12810565
- Setx (senataxin): Setx<tm1.1Mfl>/Setx<tm1.1Mfl> PMID:23593030
- Nxf2 (nuclear RNA export factor 2): Nxf2<tm1.2Jw>/Y PMID:19345203
- Ube2b (ubiquitin-conjugating enzyme E2B): Ube2b<tm1Jhjh>/Ube2b<tm1Jhjh> PMID:12556476
- Cul4a (cullin 4A): Cul4a<tm1.2Pra>/Cul4a<tm1.2Pra> PMID:21291880
- Brme1 (break repair meiotic recombinase recruitment factor 1): Brme1<em1Hirok>/Brme1<em1Hirok> PMID:32345962; Brme1<em1Zhal>/Brme1<em1Zhal> PMID:32463460; Brme1<em1Amp>/Brme1<em1Amp> PMID:32845237
- Dcaf17 (DDB1 and CUL4 associated factor 17): Dcaf17<tm1.1Assi>/Dcaf17<tm1.1Assi> PMID:29907856
- Mlh1 (mutL homolog 1): Mlh1<tm1Wed>/Mlh1<tm1Wed> PMID:18337503
- Mov10l1 (Mov10 like RISC complex RNA helicase 1): Mov10l1<tm1.2Eno>/Mov10l1<tm1.2Eno> PMID:20547853; Mov10l1<tm1.2Jw>/Mov10l1<tm1.2Jw> PMID:20534472
- Trim41 (tripartite motif-containing 41): Trim41<tm1Osb>/Trim41<tm1Osb> PMID:35648791; Trim41<em1Osb>/Trim41<em1Osb> PMID:35648791
- M1ap (meiosis 1 associated protein): M1ap<Gt(RRO290)Byg>/M1ap<Gt(RRO290)Byg> PMID:23269666
- Syce2 (synaptonemal complex central element protein 2): Syce2<Gt(FHCRC-GT-S8-7E1)Sor>/Syce2<Gt(FHCRC-GT-S8-7E1)Sor> PMID:17339376

Further genes annotated to more specific terms (114):
Tdrkh, Tsn, Hspbp1, Shcbp1l, Rad51c, Cnbd2, Eif4g3, Majin, Piwil1, Bend2, Map7, repro14, Nkapl, Crem, mei2-7, repro46, Ccnb1ip1, repro30, Kl, Tdrd12, Sycp2, 1700028K03Rik, Bsg, Ubb, Kash5,
Sgo2a, Hfm1, Mcmdc2, Prr19, Gnrh1, Mei4, Gtsf1, Tex15, Fbxo43, Ddx4, Mcm9, Dnmt3l, Nr2c2, Lmna, Tex14, Cga, Terb2, mei7, Brip1, Atm, Zcwpw1, Morc2b, Fbxo47, Morc1, Rnf216,
Rpl10l, Rad51ap2, Bax, Tdrd9, Mybl1, Cpeb1, Brdt, Kiss1r, Stx2, 1700102P08Rik, Lvs, Prokr2, Hspa4, Mgat2, Sirt1, Ubr2, Dmrtc2, Fkbp6, Siah1a, Akap9, Slc25a31, Zc3hc1, Zmym3, Ar, Pold3,
Shoc1, repro36, Prdm9, Rbmxl2, Scmh1, Henmt1, Piwil2, Cdc14a, Sycp3, Agpat1, Top6bl, Dnmt3c, Tsc22d3, Tesmin, Psma8, Piwil4, Spata22, Kif18a, Ccna1, Slc19a2, Topaz1, Syce1, Map2, H2ax, Cks2,
Tent5c, Trip13, Gal3st1, Ing2, Mcm8, Tcfl5, Tdrd5, Gnpat, Ythdc2, Scai, Pld6, Meioc, Gnrhr, Swsap1
